# positive regulation of fibroblast apoptotic process

Organism: Xenopus laevis
Source: Gene Ontology annotations
Aspect: biological process
Evidence codes: ISS sequence or structural similarity

Any process that activates or increases the frequency, rate or extent of fibroblast apoptotic process.

Genes annotated directly (1):
- btg1.S (B-cell translocation gene 1, anti-proliferative S homeolog): acts upstream of or within, ISS

Identifier: GO:2000271
Parent terms: is a positive regulation of apoptotic process; is a regulation of fibroblast apoptotic process
Regulates: positively regulates fibroblast apoptotic process
